RBMY1J (Homo sapiens): relations recorded in curated interaction databases

RBMY1J interacts with AEN (IntAct/BioGRID) [PMID 25416956]; APOBEC3C (IntAct/BioGRID) [PMID 25416956, 32296183]; CBX2 (IntAct/BioGRID) [PMID 25416956, 32296183]; CIRBP (IntAct/BioGRID) [PMID 25416956]; CLK3 (IntAct/BioGRID) [PMID 25416956]; CNNM3 (IntAct/BioGRID) [PMID 32296183]; DAAM2 (BioGRID) [PMID 25416956]; EPM2AIP1 (IntAct/BioGRID) [PMID 32296183]; HHEX (IntAct/BioGRID) [PMID 32296183]; HNRNPK (IntAct/BioGRID) [PMID 21516116, 25416956, 32296183]; KHDRBS2 (IntAct) [PMID 30886144]; LNX1 (IntAct/BioGRID) [PMID 32296183]; NPDC1 (IntAct/BioGRID) [PMID 32296183]; PCDHB14 (IntAct/BioGRID) [PMID 25416956, 32296183]; PPP1R37 (IntAct/BioGRID) [PMID 32296183]; PRPF31 (IntAct/BioGRID) [PMID 25416956, 25910212, 32296183]; PRR3 (IntAct/BioGRID) [PMID 25416956, 31515488, 32296183]; RAMAC (IntAct/BioGRID) [PMID 25416956]; RASD1 (IntAct/BioGRID) [PMID 25416956, 32296183]; RBM10 (IntAct/BioGRID) [PMID 26871637]; RBM3 (IntAct/BioGRID) [PMID 25416956, 32296183]; RBMX (IntAct/BioGRID) [PMID 25416956, 32296183]; RBMY1A1 (IntAct/BioGRID) [PMID 30886144, 32296183]; RBMY1E (IntAct/BioGRID) [PMID 32296183]; RNPS1 (IntAct/BioGRID) [PMID 32296183].
RBMY1J interacts with SNRPA (IntAct/BioGRID) [PMID 32296183]; SPATC1L (IntAct/BioGRID) [PMID 32296183]; TRA2B (IntAct/BioGRID) [PMID 32296183]; U2AF2 (IntAct/BioGRID) [PMID 32296183]; YTHDC1 (IntAct/BioGRID) [PMID 25416956, 32296183]; ZNF317 (IntAct/BioGRID) [PMID 32296183]; ZNF385C (IntAct/BioGRID) [PMID 25416956]; ZNF408 (IntAct/BioGRID) [PMID 32296183]; ZNF792 (IntAct/BioGRID) [PMID 32296183]; ZNF837 (IntAct/BioGRID) [PMID 32296183].